SUZ12 (Homo sapiens): relations recorded in curated interaction databases

SUZ12 interacts with AARS1 (IntAct) [PMID 35016035]; ABHD16B (BioGRID) [PMID 27634302]; ABLIM1 (BioGRID) [PMID 24457600]; ACACA (BioGRID) [PMID 24457600]; ACIN1 (BioGRID) [PMID 24457600, 27634302]; ACTC1 (IntAct) [PMID 35016035]; ACTG1 (BioGRID) [PMID 24457600]; ADAR (BioGRID) [PMID 24457600]; ADCY1 (BIND) [PMID 15225548]; AEBP2 (BIND/IntAct/DIP/BioGRID/HPRD) [PMID 15225548, 20075857, 21078963, 24457600, 24981860, 26186194 and 8 more]; AFG3L2 (BioGRID) [PMID 24457600, 27634302]; AHCTF1 (BioGRID) [PMID 27634302]; AHDC1 (BioGRID) [PMID 27634302]; AIFM1 (BioGRID) [PMID 24457600]; AKAP8L (BioGRID) [PMID 24457600]; AKAP9 (BioGRID) [PMID 24457600]; ALDOA (BioGRID) [PMID 24457600]; ALMS1 (BioGRID) [PMID 27634302]; ALYREF (BioGRID) [PMID 24457600]; AMOTL1 (BioGRID) [PMID 24457600]; ANOS1 (BioGRID) [PMID 33961781]; AOPEP (IntAct/BioGRID) [PMID 28514442]; APEH (IntAct) [PMID 35016035]; AQR (BioGRID) [PMID 24457600, 27634302]; AR (BioGRID) [PMID 24457600].
SUZ12 interacts with ARF4 (BioGRID) [PMID 27634302]; ARG1 (BioGRID) [PMID 24457600]; ARHGEF5 (BIND) [PMID 15225548]; ARMC12 (BioGRID) [PMID 30026490]; ARMCX1 (BioGRID) [PMID 27634302]; ARMCX3 (BioGRID) [PMID 27634302]; ASH2L (BioGRID) [PMID 27634302]; ASNS (BIND) [PMID 15225548]; ASXL1 (IntAct) [PMID 22897849]; ATAD3A (BioGRID) [PMID 24457600]; ATF1 (BioGRID) [PMID 24457600]; ATF2 (IntAct) [PMID 22439931]; ATP2A2 (BioGRID) [PMID 24457600]; ATP5F1B (BioGRID) [PMID 24457600]; ATP5F1C (BioGRID) [PMID 24457600]; ATP5PO (BioGRID) [PMID 24457600]; AURKB (BioGRID) [PMID 27634302]; BACH1 (BioGRID) [PMID 30891497]; BAG6 (BioGRID) [PMID 27634302]; BCAS2 (BioGRID) [PMID 24457600]; BCL11A (BioGRID) [PMID 24981860, 29263092]; BCL9L (BioGRID) [PMID 27634302]; BCLAF1 (BioGRID) [PMID 24457600]; BIRC3 (BioGRID) [PMID 30948266]; BIRC6 (BioGRID) [PMID 27634302].
SUZ12 interacts with BMI1 (IntAct) [PMID 23238014]; BPTF (BioGRID) [PMID 24981860, 27634302]; BRCA1 (IntAct/BioGRID) [PMID 23624935]; BRD2 (BioGRID) [PMID 31753913]; BRD4 (BioGRID) [PMID 30554943, 32416067]; BRD7 (BioGRID) [PMID 27634302]; BRMS1L (BioGRID) [PMID 24981860]; BSCL2 (BioGRID) [PMID 27634302]; BTRC (IntAct/BioGRID) [PMID 24469040, 28514442, 33961781]; BUB3 (BioGRID) [PMID 27634302]; C17orf49 (BioGRID) [PMID 24981860]; C1QBP (BioGRID) [PMID 24457600]; C9orf78 (BioGRID) [PMID 35241646]; CALR (BioGRID) [PMID 24457600]; CAND1 (BioGRID) [PMID 27634302]; CANX (BioGRID) [PMID 24457600]; CAV1 (BIND) [PMID 15225548]; CAV2 (BIND) [PMID 15225548]; CBLL1 (BioGRID) [PMID 27634302]; CBX3 (BioGRID) [PMID 24457600]; CBX5 (IntAct/BioGRID) [PMID 20562864, 27634302]; CBX8 (BioGRID) [PMID 24457600]; CCAR2 (BioGRID) [PMID 27634302]; CCDC141 (BioGRID) [PMID 27634302]; CCDC9B (BioGRID) [PMID 24457600].
SUZ12 interacts with CCNF (BioGRID) [PMID 36114006]; CCP110 (BioGRID) [PMID 27634302]; CCT3 (BioGRID) [PMID 24457600, 27634302]; CCT6A (BioGRID) [PMID 27634302]; CDC40 (BioGRID) [PMID 24457600]; CDC5L (BioGRID) [PMID 27634302]; CDCA7L (BioGRID) [PMID 27634302]; CDK14 (BIND) [PMID 15225548]; CDK19 (BioGRID) [PMID 22668559]; CDK2AP1 (BioGRID) [PMID 24981860]; CDK5RAP2 (BioGRID) [PMID 24457600]; CDK8 (BioGRID) [PMID 22668559]; CDKAL1 (BioGRID) [PMID 24457600]; CDYL (BioGRID) [PMID 22009739]; CECR2 (BioGRID) [PMID 27634302]; CEP290 (BioGRID) [PMID 27634302]; CEP44 (BioGRID) [PMID 27634302]; CEP57 (BioGRID) [PMID 24457600]; CEP97 (BioGRID) [PMID 27634302]; CFAP20 (BioGRID) [PMID 27634302]; CHAF1A (BioGRID) [PMID 27634302]; CHAF1B (BioGRID) [PMID 27634302]; CHCHD3 (BioGRID) [PMID 24457600]; CHD1 (BioGRID) [PMID 27634302]; CHD2 (BioGRID) [PMID 27634302].
SUZ12 interacts with CHD3 (BioGRID) [PMID 24981860]; CHD4 (BioGRID) [PMID 24457600, 24981860]; CHD7 (BioGRID) [PMID 27634302]; CHD8 (BioGRID) [PMID 27634302]; CHTOP (BioGRID) [PMID 24457600]; CIT (BioGRID) [PMID 31586073]; CKMT1A (BioGRID) [PMID 24457600]; CKMT1B (BioGRID) [PMID 24457600]; CLDN12 (BIND) [PMID 15225548]; CLK2 (BioGRID) [PMID 27634302]; CNBP (BioGRID) [PMID 24457600]; CNOT1 (BioGRID) [PMID 27634302]; CNOT4 (BIND) [PMID 15225548]; CNTNAP2 (BIND) [PMID 15225548]; COPA (BioGRID) [PMID 24457600]; CPSF6 (BioGRID) [PMID 24457600]; CPSF7 (BioGRID) [PMID 24457600]; CREB1 (IntAct/BioGRID) [PMID 20211142]; CRNKL1 (BioGRID) [PMID 24457600, 27634302]; CSE1L (BioGRID) [PMID 24457600, 27634302]; CSNK2A2 (BioGRID) [PMID 27634302]; CSNK2B (BioGRID) [PMID 24457600, 27634302]; CSRP1 (BioGRID) [PMID 24457600]; CTCF (BioGRID) [PMID 18662993, 21536749, 33196849]; CTNNA1 (BioGRID) [PMID 27634302].
SUZ12 interacts with CUL4A (BioGRID) [PMID 30945288]; CUL4B (IntAct/BioGRID) [PMID 23238014, 27634302]; CWC15 (BioGRID) [PMID 27634302]; DAZAP1 (BioGRID) [PMID 24457600, 27634302]; DBN1 (BioGRID) [PMID 24457600]; DDB1 (IntAct/BioGRID) [PMID 23238014, 27634302]; DDB2 (BioGRID) [PMID 26130719]; DDI2 (IntAct) [PMID 35016035]; DDOST (BioGRID) [PMID 24457600]; DDX18 (BioGRID) [PMID 24457600]; DDX23 (BioGRID) [PMID 24457600]; DDX39B (BioGRID) [PMID 24457600]; DDX3X (BioGRID) [PMID 24457600]; DDX5 (BioGRID) [PMID 24457600, 27338022, 33754075]; DDX56 (BioGRID) [PMID 24457600]; DHX30 (BioGRID) [PMID 24457600]; DHX9 (BioGRID) [PMID 24457600]; DKC1 (BioGRID) [PMID 24457600]; DNAJA1 (BioGRID) [PMID 24457600]; DNAJC9 (BioGRID) [PMID 24457600]; DNMT1 (IntAct/BioGRID) [PMID 21378168, 22094255, 27634302]; DNMT3B (IntAct/BioGRID) [PMID 22094255]; DPPA4 (BioGRID) [PMID 26687479]; DPY19L1 (BioGRID) [PMID 27634302]; DPY30 (BioGRID) [PMID 27634302].
SUZ12 interacts with DYNC1H1 (BioGRID) [PMID 24457600]; EBNA1BP2 (BioGRID) [PMID 24457600]; EED (BIND/IntAct/DIP/BioGRID/HPRD) [PMID 12435631, 15225548, 15385962, 18285464, 18483221, 19026780 and 24 more]; EFTUD2 (BioGRID) [PMID 24457600]; EIF2AK3 (BioGRID) [PMID 24457600]; EIF2S2 (BioGRID) [PMID 24457600]; EIF3F (BioGRID) [PMID 27634302]; EIF3J (BioGRID) [PMID 27634302]; EIF4A2 (BioGRID) [PMID 27634302]; EIF4A3 (BioGRID) [PMID 24457600]; ELAVL1 (BioGRID) [PMID 19322201, 24457600]; ELN (BIND) [PMID 15225548]; ELOB (BioGRID) [PMID 31253590]; EMD (BioGRID) [PMID 24457600]; EP400 (BioGRID) [PMID 27634302]; EPAS1 (BIND) [PMID 15225548]; EPB41L5 (BioGRID) [PMID 24457600]; EPOP (IntAct/BioGRID) [PMID 27634302, 27705803, 28514442, 33961781]; EPRS1 (BioGRID) [PMID 24457600]; ERGIC1 (BioGRID) [PMID 24457600]; ERH (BioGRID) [PMID 24457600]; ERLIN1 (BioGRID) [PMID 24457600]; ERVW-1 (BIND) [PMID 15225548]; ESR1 (IntAct/BioGRID) [PMID 26389696, 31527615]; ESR2 (BioGRID) [PMID 29509190].
SUZ12 interacts with EWSR1 (IntAct/BioGRID) [PMID 20211142, 24457600]; EXOSC8 (BioGRID) [PMID 27634302]; EZH1 (IntAct/DIP/BioGRID) [PMID 19026780, 19026781, 20075857, 24457600, 24981860, 27634302 and 4 more]; EZH2 (IntAct/DIP/BioGRID/HPRD) [PMID 12435631, 15225548, 15385962, 15882624, 16224021, 18285464 and 55 more]; EZHIP (BioGRID) [PMID 31281901]; FAM81A (BioGRID) [PMID 27634302]; FBL (BioGRID) [PMID 24457600]; FBXW11 (IntAct/BioGRID) [PMID 25332235, 25515538, 28514442, 33961781]; FHL2 (BioGRID) [PMID 27634302]; FHL3 (BioGRID) [PMID 27634302]; FIP1L1 (BioGRID) [PMID 24457600]; FLNB (BioGRID) [PMID 24457600]; FLT3 (IntAct/BioGRID) [PMID 35384245]; FMR1 (BioGRID) [PMID 24457600, 27634302]; FSCN1 (BioGRID) [PMID 27634302]; FUBP3 (BioGRID) [PMID 24457600]; FUS (BioGRID) [PMID 24457600]; FXR1 (BioGRID) [PMID 24457600]; FXR2 (BioGRID) [PMID 24457600]; FYTTD1 (BioGRID) [PMID 24457600]; FZD1 (BIND) [PMID 15225548]; G3BP2 (BioGRID) [PMID 24457600]; GALNT11 (BIND) [PMID 15225548]; GATA4 (BioGRID) [PMID 22215809]; GATAD2A (BioGRID) [PMID 24981860, 27634302].
SUZ12 interacts with GATAD2B (BioGRID) [PMID 24457600, 24981860]; GCC1 (BIND) [PMID 15225548]; GCN1 (BioGRID) [PMID 24457600, 27634302]; GDAP1 (BioGRID) [PMID 24457600]; GLDC (BioGRID) [PMID 24457600]; GLYR1 (BioGRID) [PMID 24457600]; GSDMA (BioGRID) [PMID 24457600]; GTF2I (BioGRID) [PMID 17970752, 24457600]; GTF3C1 (BioGRID) [PMID 27634302]; GTF3C4 (BioGRID) [PMID 27634302]; GTPBP4 (BioGRID) [PMID 24457600]; H1-0 (BioGRID) [PMID 24457600, 27634302, 35271311]; H1-1 (BioGRID) [PMID 16431907]; H1-10 (BioGRID) [PMID 24457600]; H1-2 (BioGRID) [PMID 16431907, 24457600]; H1-3 (BioGRID) [PMID 27634302]; H2AC18 (BioGRID) [PMID 24457600]; H2AC19 (BioGRID) [PMID 24457600]; H2AC21 (BioGRID) [PMID 24457600]; H2AC4 (BioGRID) [PMID 24457600, 27248496]; H2AC8 (BioGRID) [PMID 24457600, 27248496]; H2AX (BioGRID) [PMID 28242625]; H2AZ1 (BioGRID) [PMID 35271311]; H2BC1 (BioGRID) [PMID 24457600]; H2BC10 (IntAct/BioGRID) [PMID 25281560, 34079125].
SUZ12 interacts with H2BC21 (BioGRID) [PMID 35271311]; H2BC3 (BioGRID) [PMID 24457600]; H2BC4 (IntAct/BioGRID) [PMID 25281560, 34079125]; H2BC6 (IntAct/BioGRID) [PMID 25281560, 34079125]; H2BC7 (IntAct/BioGRID) [PMID 25281560, 34079125]; H2BC8 (IntAct/BioGRID) [PMID 25281560, 34079125]; H3-3A (IntAct/BioGRID) [PMID 24183680, 36089195]; H3-3B (IntAct/BioGRID) [PMID 24183680, 36089195]; H3-4 (BioGRID) [PMID 21029866]; H3C1 (IntAct/BioGRID) [PMID 24457600, 24981860, 34079125, 36089195]; H3C10 (IntAct/BioGRID) [PMID 24457600, 24981860, 34079125, 36089195]; H3C11 (IntAct/BioGRID) [PMID 24457600, 24981860, 34079125, 36089195]; H3C12 (IntAct/BioGRID) [PMID 24457600, 24981860, 34079125, 36089195]; H3C13 (IntAct/BioGRID) [PMID 24981860]; H3C14 (IntAct/BioGRID) [PMID 24981860]; H3C15 (IntAct/BioGRID) [PMID 24981860]; H3C2 (IntAct/BioGRID) [PMID 24457600, 24981860, 34079125, 36089195]; H3C3 (IntAct/BioGRID) [PMID 24457600, 24981860, 34079125, 36089195]; H3C4 (IntAct/BioGRID) [PMID 24457600, 24981860, 34079125, 36089195]; H3C6 (IntAct/BioGRID) [PMID 24457600, 24981860, 34079125, 36089195]; H3C7 (IntAct/BioGRID) [PMID 24457600, 24981860, 34079125, 36089195]; H3C8 (IntAct/BioGRID) [PMID 24457600, 24981860, 34079125, 36089195]; H4C1 (BioGRID) [PMID 24457600, 27248496, 30804502]; H4C11 (BioGRID) [PMID 24457600, 27248496, 30804502]; H4C12 (BioGRID) [PMID 24457600, 27248496, 30804502].
SUZ12 interacts with H4C13 (BioGRID) [PMID 24457600, 27248496, 30804502]; H4C14 (BioGRID) [PMID 24457600, 27248496, 30804502]; H4C15 (BioGRID) [PMID 24457600, 27248496, 30804502]; H4C16 (BioGRID) [PMID 24457600, 27248496, 30804502]; H4C2 (BioGRID) [PMID 24457600, 27248496, 30804502]; H4C3 (BioGRID) [PMID 24457600, 27248496, 30804502]; H4C4 (BioGRID) [PMID 24457600, 27248496, 30804502]; H4C5 (BioGRID) [PMID 24457600, 27248496, 30804502]; H4C6 (BioGRID) [PMID 24457600, 27248496, 30804502]; H4C8 (BioGRID) [PMID 24457600, 27248496, 30804502]; H4C9 (BioGRID) [PMID 24457600, 27248496, 30804502]; HCFC1 (BioGRID) [PMID 27634302]; HDAC1 (IntAct/BioGRID) [PMID 22439931, 24457600, 26344197]; HDAC2 (IntAct/DIP/BioGRID) [PMID 19734898, 20075857, 22939629, 24981860, 26344197, 35831314]; HDAC3 (IntAct) [PMID 23079660]; HEATR1 (BioGRID) [PMID 24457600]; HELB (BioGRID) [PMID 27634302]; HIC1 (BioGRID) [PMID 22315224]; HIPK2 (BIND) [PMID 15225548]; HLX (IntAct) [PMID 23455154]; HMG20A (BioGRID) [PMID 27634302]; HMGA1 (BioGRID) [PMID 35271311]; HMGA2 (BioGRID) [PMID 27634302]; HMGN5 (BioGRID) [PMID 35271311]; HMGXB4 (BioGRID) [PMID 24981860].
SUZ12 interacts with HNF4A (BioGRID) [PMID 25391650]; HNRNPCL2 (BioGRID) [PMID 33961781]; HOXA1 (BIND) [PMID 15225548]; HOXA10 (BIND) [PMID 15225548]; HOXA11 (BIND) [PMID 15225548]; HOXA13 (BIND) [PMID 15225548]; HOXA3 (BIND) [PMID 15225548]; HOXA5 (BIND) [PMID 15225548]; HOXA6 (BIND) [PMID 15225548]; HOXA7 (BIND) [PMID 15225548]; HOXA9 (BIND/IntAct) [PMID 15225548, 23455154]; HP1BP3 (BioGRID) [PMID 24457600]; HSPA1A (BioGRID) [PMID 24457600]; HSPA1B (BioGRID) [PMID 24457600]; HSPA7 (BioGRID) [PMID 24457600]; HTATSF1 (BioGRID) [PMID 27634302]; IBTK (BioGRID) [PMID 27634302]; IGHV4OR15-8 (BioGRID) [PMID 27634302]; IGLL5 (BioGRID) [PMID 24457600]; IL1A (BioGRID) [PMID 31953354]; IL1B (BioGRID) [PMID 31953354]; ILF2 (BioGRID) [PMID 24457600]; ILF3 (BioGRID) [PMID 24457600]; IMMT (BioGRID) [PMID 24457600]; ING4 (BioGRID) [PMID 27634302].
SUZ12 interacts with INTS1 (BioGRID) [PMID 27634302]; INTS3 (BioGRID) [PMID 27634302]; INTU (IntAct/BioGRID) [PMID 28514442]; IQCD (BioGRID) [PMID 27634302]; ISY1 (BioGRID) [PMID 24457600]; JARID2 (IntAct/DIP/BioGRID) [PMID 20075857, 20123894, 24457600, 24981860, 27634302, 27705803 and 3 more]; JAZF1 (BioGRID) [PMID 31281901]; KCTD6 (BioGRID) [PMID 27634302]; KDM5A (BioGRID) [PMID 18483221]; KDM6A (BioGRID) [PMID 27634302]; KHDRBS1 (BioGRID) [PMID 24457600]; KHDRBS2 (IntAct/BioGRID) [PMID 28514442, 33961781]; KHSRP (BioGRID) [PMID 24457600]; KIAA1958 (BioGRID) [PMID 27634302]; KIF14 (BioGRID) [PMID 31586073]; KLHL20 (BioGRID) [PMID 33961781]; KLK2 (BioGRID) [PMID 24457600]; KMT2D (BioGRID) [PMID 27634302]; KMT5A (BioGRID) [PMID 12351676]; KPNA2 (BioGRID) [PMID 27634302]; KPNB1 (BioGRID) [PMID 27634302]; KRR1 (BioGRID) [PMID 24457600]; L3MBTL3 (BioGRID) [PMID 27634302]; LARP1 (BioGRID) [PMID 24457600]; LATS2 (BioGRID) [PMID 27434182].
SUZ12 interacts with LCOR (IntAct/BioGRID) [PMID 24457600, 24981860, 27634302, 27705803, 28514442, 33961781 and 1 more]; LDHB (BioGRID) [PMID 24457600]; LGALS7 (BioGRID) [PMID 24457600]; LGALS7B (BioGRID) [PMID 24457600]; LIG3 (BioGRID) [PMID 27634302]; LIMA1 (BioGRID) [PMID 24457600]; LIN37 (BioGRID) [PMID 24981860]; LIN9 (BioGRID) [PMID 24981860]; LMAN2L (BioGRID) [PMID 27634302]; LMNB2 (BioGRID) [PMID 24457600]; LPP (BioGRID) [PMID 24457600]; LRRC17 (BIND) [PMID 15225548]; LSM5 (BIND) [PMID 15225548]; LUC7L (BioGRID) [PMID 24457600]; LUC7L2 (BioGRID) [PMID 24457600]; LUC7L3 (BioGRID) [PMID 24457600]; MACROH2A1 (DIP/BioGRID) [PMID 19734898, 24457600, 28242625]; MACROH2A2 (IntAct/DIP/BioGRID) [PMID 19734898, 24457600]; MAGEA9 (BioGRID) [PMID 33961781]; MAGEA9B (BioGRID) [PMID 33961781]; MAGED2 (IntAct) [PMID 35016035]; MAGOH (BioGRID) [PMID 24457600]; MAPRE1 (BioGRID) [PMID 35271311]; MBD2 (BioGRID) [PMID 24981860]; MBD3 (BioGRID) [PMID 24981860, 27634302].
SUZ12 interacts with MCM2 (BioGRID) [PMID 27634302]; MCM4 (BioGRID) [PMID 27634302]; MCM7 (BioGRID) [PMID 24457600, 27634302]; MCTS1 (IntAct) [PMID 35016035]; MDFIC (BIND) [PMID 15225548]; MDH2 (BIND) [PMID 15225548]; MDM2 (BioGRID) [PMID 26748827, 29295817]; MED17 (BioGRID) [PMID 22668559]; MED6 (BioGRID) [PMID 22668559]; MET (BIND) [PMID 15225548]; METTL2B (BIND) [PMID 15225548]; METTL6 (BioGRID) [PMID 27634302]; MEX3B (BioGRID) [PMID 27338022]; MFAP1 (BioGRID) [PMID 24457600]; MKI67 (IntAct/BioGRID) [PMID 26949251]; MLF2 (BioGRID) [PMID 27634302]; MLST8 (BioGRID) [PMID 24457600]; MORC3 (BioGRID) [PMID 27634302]; MORC4 (BioGRID) [PMID 27634302]; MSI2 (BioGRID) [PMID 24457600]; MTA1 (BioGRID) [PMID 24457600, 24981860, 27634302]; MTA2 (BioGRID) [PMID 24981860]; MTA3 (BioGRID) [PMID 24981860, 27634302]; MTF2 (IntAct/BioGRID) [PMID 20123894, 24457600, 24981860, 27705803, 28514442, 33961781]; MTOR (BioGRID) [PMID 24457600].
SUZ12 interacts with MUC4 (BioGRID) [PMID 27634302]; MYBBP1A (BioGRID) [PMID 27634302]; MYBL2 (BioGRID) [PMID 24981860]; MYC (IntAct/BioGRID) [PMID 23079660, 35013218]; MYCN (IntAct/BioGRID) [PMID 27728805, 35013218]; MYH14 (BioGRID) [PMID 24457600]; MYL6 (BioGRID) [PMID 24457600, 27634302]; MYO1C (BioGRID) [PMID 24457600]; MYO1E (BioGRID) [PMID 35271311]; N4BP2 (BioGRID) [PMID 27634302]; NAA25 (IntAct) [PMID 35016035]; NACC1 (BioGRID) [PMID 27634302]; NANOG (BioGRID) [PMID 26687479]; NAT10 (BioGRID) [PMID 24457600]; NCAPD2 (BioGRID) [PMID 27634302]; NCAPG (BioGRID) [PMID 27634302]; NCAPH (BioGRID) [PMID 27634302]; NCBP1 (BioGRID) [PMID 24457600]; NCBP2 (BioGRID) [PMID 27634302]; NCBP3 (BioGRID) [PMID 24457600]; NCL (BioGRID) [PMID 24457600]; NCOA3 (BioGRID) [PMID 27634302]; NDRG1 (BioGRID) [PMID 24457600]; NECAP1 (BioGRID) [PMID 35271311]; NEFL (BioGRID) [PMID 27634302].
SUZ12 interacts with NFKB1 (BioGRID) [PMID 27634302]; NFKBIZ (BioGRID) [PMID 27634302]; NGDN (BioGRID) [PMID 24457600]; NHP2 (BioGRID) [PMID 24457600]; NKRF (BioGRID) [PMID 27634302]; NOLC1 (BioGRID) [PMID 24457600]; NOM1 (BioGRID) [PMID 27634302]; NOP2 (BioGRID) [PMID 24457600]; NOP58 (BioGRID) [PMID 24457600]; NPM1 (IntAct/BioGRID) [PMID 17560333, 30021884]; NPY (BIND) [PMID 15225548]; NUCKS1 (BioGRID) [PMID 35271311]; NUDC (BioGRID) [PMID 27634302]; NUDT5 (IntAct) [PMID 35016035]; NUMA1 (BioGRID) [PMID 24457600, 27634302, 35271311]; NUP107 (BioGRID) [PMID 24457600]; NUP133 (BioGRID) [PMID 27634302]; NUP214 (BioGRID) [PMID 27634302]; NUP35 (BioGRID) [PMID 27634302]; NUP50 (BioGRID) [PMID 27634302]; NUP88 (BioGRID) [PMID 24457600]; NUP93 (BioGRID) [PMID 24457600]; NXF1 (BioGRID) [PMID 24457600]; OBSL1 (BioGRID) [PMID 27634302]; P4HB (BioGRID) [PMID 24457600].
SUZ12 interacts with PABPC4 (BioGRID) [PMID 24457600]; PABPN1 (BioGRID) [PMID 24457600]; PACSIN2 (IntAct) [PMID 35016035]; PARD3B (BioGRID) [PMID 27634302]; PARP1 (BioGRID) [PMID 34079125]; PARP14 (BioGRID) [PMID 27634302]; PAXBP1 (BioGRID) [PMID 27634302]; PAXIP1 (BioGRID) [PMID 22990118]; PBRM1 (BioGRID) [PMID 27634302]; PCGF1 (BioGRID) [PMID 26687479]; PCLO (BIND) [PMID 15225548]; PCNA (BioGRID) [PMID 27634302]; PCNT (BioGRID) [PMID 24457600]; PDCD11 (BioGRID) [PMID 24457600]; PDCD6 (BioGRID) [PMID 27634302]; PDCD6IP (IntAct) [PMID 35016035]; PDIA3 (BioGRID) [PMID 24457600]; PDLIM5 (BioGRID) [PMID 24457600]; PDS5A (BioGRID) [PMID 27634302]; PEG10 (BIND) [PMID 15225548]; PES1 (BioGRID) [PMID 27634302]; PGAM5 (BioGRID) [PMID 24457600]; PHB1 (BioGRID) [PMID 24457600]; PHB2 (BioGRID) [PMID 24457600]; PHF1 (IntAct/BioGRID) [PMID 18285464, 18385154, 23273982, 24457600, 24981860, 27634302 and 4 more].
SUZ12 interacts with PHF14 (BioGRID) [PMID 27634302]; PHF19 (IntAct/BioGRID) [PMID 23104054, 24457600, 24981860, 27634302, 27705803, 28514442 and 1 more]; PHF2 (BioGRID) [PMID 31281901]; PHF5A (BioGRID) [PMID 24457600]; PHGDH (BioGRID) [PMID 24457600]; PJA1 (BioGRID) [PMID 21513699]; PKD1L1 (BIND) [PMID 15225548]; PKM (BioGRID) [PMID 24457600]; PKP1 (BioGRID) [PMID 24457600]; PLCD4 (BioGRID) [PMID 27634302]; PLEC (BioGRID) [PMID 24457600]; PLEKHA4 (BioGRID) [PMID 31091453]; PLG (BioGRID) [PMID 24457600]; PLRG1 (BioGRID) [PMID 24457600]; PML (IntAct/BioGRID) [PMID 17560333]; PMS2 (BIND) [PMID 15225548]; POLDIP2 (BioGRID) [PMID 27634302]; POLR2B (BioGRID) [PMID 24457600]; POT1 (BIND) [PMID 15225548]; POU5F1 (BioGRID) [PMID 26687479]; PPIA (BIND) [PMID 15225548]; PPIB (BioGRID) [PMID 24457600]; PPID (IntAct) [PMID 35016035]; PPP1CC (BioGRID) [PMID 27634302]; PPP1R8 (BioGRID) [PMID 20671031].
SUZ12 interacts with PPP1R9B (BioGRID) [PMID 24457600]; PPP6C (BioGRID) [PMID 27634302]; PRDM14 (BioGRID) [PMID 23280602]; PRDX1 (BioGRID) [PMID 24457600]; PRKAR1A (IntAct/BioGRID) [PMID 31980649]; PRKAR2A (BioGRID) [PMID 24457600]; PRMT1 (BioGRID) [PMID 24457600]; PRPF19 (BioGRID) [PMID 24457600]; PRPF8 (BioGRID) [PMID 24457600]; PTBP1 (BioGRID) [PMID 24457600]; PTCD3 (BioGRID) [PMID 24457600, 27634302]; PWWP2A (BioGRID) [PMID 24981860]; PYCR1 (BioGRID) [PMID 24457600]; PYGL (IntAct) [PMID 35016035]; PYM1 (BioGRID) [PMID 27634302]; RACK1 (BioGRID) [PMID 24457600]; RAD21 (BioGRID) [PMID 27634302]; RALY (BioGRID) [PMID 24457600]; RAN (BioGRID) [PMID 24457600]; RANBP2 (BioGRID) [PMID 24457600, 27634302]; RARA (BioGRID) [PMID 17560333, 30021884]; RARG (BioGRID) [PMID 20857416]; RBBP4 (BIND/IntAct/DIP/BioGRID/HPRD) [PMID 12435631, 15225548, 15385962, 20075857, 21078963, 22939629 and 13 more]; RBBP7 (IntAct/DIP/BioGRID) [PMID 12435631, 20075857, 24457600, 24981860, 26186194, 27634302 and 7 more]; RBM14 (BioGRID) [PMID 24457600].
SUZ12 interacts with RBM15B (BioGRID) [PMID 24457600]; RBM22 (BioGRID) [PMID 24457600]; RBM34 (BioGRID) [PMID 24457600]; RBM39 (BioGRID) [PMID 24457600]; RBM4 (BioGRID) [PMID 24457600]; RBM4B (BioGRID) [PMID 24457600]; RBM5 (IntAct/BioGRID) [PMID 24457600, 28514442]; RBM8A (BioGRID) [PMID 24457600]; RBPJ (BioGRID) [PMID 27634302]; RBX1 (IntAct) [PMID 23238014]; RC3H2 (BioGRID) [PMID 27634302]; RCC1 (BioGRID) [PMID 24457600]; RCL1 (BioGRID) [PMID 24457600]; RCN1 (BioGRID) [PMID 24457600]; RCOR1 (BioGRID) [PMID 27634302]; RCOR3 (BioGRID) [PMID 27634302]; RELA (BioGRID) [PMID 21884980, 24457600]; RELB (BioGRID) [PMID 21884980]; REPIN1 (BioGRID) [PMID 24457600]; REST (BioGRID) [PMID 27634302]; RMDN1 (IntAct/BioGRID) [PMID 24981860]; RNF114 (BioGRID) [PMID 24457600]; RNF2 (IntAct/BioGRID) [PMID 23238014, 24457600]; RNPS1 (BioGRID) [PMID 24457600]; RPS16 (BioGRID) [PMID 33961781, 35271311].
SUZ12 interacts with RPS3A (IntAct) [PMID 35016035]; RSL1D1 (BioGRID) [PMID 24457600]; RSU1 (BioGRID) [PMID 27634302]; RTL9 (BioGRID) [PMID 27634302]; RUVBL2 (BioGRID) [PMID 24457600]; SAFB2 (BioGRID) [PMID 24457600]; SALL4 (BioGRID) [PMID 27634302]; SAMM50 (BioGRID) [PMID 24457600]; SAP18 (BioGRID) [PMID 24457600, 27634302]; SAP30 (BioGRID) [PMID 24981860]; SART1 (BioGRID) [PMID 24457600]; SCAF11 (BioGRID) [PMID 27634302]; SCIN (BIND) [PMID 15225548]; SDF2L1 (BioGRID) [PMID 24457600]; SEC23A (IntAct) [PMID 35016035]; SENP3 (BioGRID) [PMID 33961781]; SERPINE1 (BIND) [PMID 15225548]; SET (BioGRID) [PMID 27634302]; SETD1A (BioGRID) [PMID 27634302]; SETDB1 (BioGRID) [PMID 14536086]; SETX (BioGRID) [PMID 27634302]; SF1 (BioGRID) [PMID 24457600]; SF3A1 (BioGRID) [PMID 24457600]; SF3A3 (BioGRID) [PMID 24457600]; SF3B1 (BioGRID) [PMID 24457600].
SUZ12 interacts with SF3B2 (BioGRID) [PMID 24457600]; SF3B3 (BioGRID) [PMID 24457600]; SF3B4 (BioGRID) [PMID 24457600]; SF3B6 (BioGRID) [PMID 24457600]; SFXN1 (BioGRID) [PMID 24457600]; SHPRH (BioGRID) [PMID 24981860]; SIN3A (BioGRID) [PMID 24981860]; SIRT1 (IntAct/BioGRID) [PMID 15684044, 22094255, 35831314]; SKIC8 (BioGRID) [PMID 27634302]; SKIDA1 (IntAct/BioGRID) [PMID 27705803, 33961781]; SKP1 (BioGRID) [PMID 24457600]; SLC25A11 (BioGRID) [PMID 24457600]; SLC39A7 (BioGRID) [PMID 24457600]; SLTM (BioGRID) [PMID 24457600, 27634302]; SMAD3 (BioGRID) [PMID 27634302]; SMARCA1 (BioGRID) [PMID 24981860]; SMARCA2 (BioGRID) [PMID 35831314]; SMARCA4 (BioGRID) [PMID 27634302, 35831314]; SMARCA5 (BioGRID) [PMID 24457600]; SMARCB1 (BioGRID) [PMID 27634302]; SMARCC1 (BioGRID) [PMID 27634302]; SMARCC2 (BioGRID) [PMID 27634302]; SMARCD1 (BioGRID) [PMID 27634302]; SMARCD2 (BioGRID) [PMID 27634302]; SMC2 (BioGRID) [PMID 27634302].
SUZ12 interacts with SMC3 (BioGRID) [PMID 24457600]; SMC4 (BioGRID) [PMID 27634302]; SNAI1 (BioGRID) [PMID 18519590]; SNRNP200 (BioGRID) [PMID 24457600]; SNRNP40 (BioGRID) [PMID 24457600]; SNRNP70 (BioGRID) [PMID 24457600]; SNRPA (BioGRID) [PMID 24457600]; SNRPA1 (BioGRID) [PMID 24457600]; SNRPD1 (BioGRID) [PMID 24457600]; SNRPD2 (BioGRID) [PMID 24457600]; SNRPD3 (BioGRID) [PMID 24457600]; SNRPN (BioGRID) [PMID 24457600]; SNU13 (BioGRID) [PMID 24457600, 27634302]; SNW1 (BioGRID) [PMID 24457600, 27634302]; SON (BioGRID) [PMID 24457600]; SORBS2 (BioGRID) [PMID 24457600]; SPOUT1 (BioGRID) [PMID 27634302]; SPP1 (BioGRID) [PMID 27634302]; SPRR2G (BioGRID) [PMID 24457600]; SRSF1 (BioGRID) [PMID 24457600]; SRSF10 (BioGRID) [PMID 24457600]; SRSF3 (BioGRID) [PMID 24457600]; SRSF5 (BioGRID) [PMID 24457600]; SRSF6 (BioGRID) [PMID 24457600]; SRSF7 (BioGRID) [PMID 24457600].
SUZ12 interacts with SRSF8 (BioGRID) [PMID 24457600]; SRSF9 (BioGRID) [PMID 24457600]; SS18 (BioGRID) [PMID 22439931]; SSB (BioGRID) [PMID 24457600]; SSR4 (BioGRID) [PMID 24457600]; SSRP1 (BioGRID) [PMID 27634302]; SSX2 (BioGRID) [PMID 22439931]; SSX2B (BioGRID) [PMID 22439931]; ST7 (BIND) [PMID 15225548]; STAT3 (IntAct) [PMID 23684459]; STEAP2 (BIND) [PMID 15225548]; STOML2 (BioGRID) [PMID 24457600]; STYXL1 (BIND) [PMID 15225548]; SUDS3 (BioGRID) [PMID 24981860]; SUN2 (BioGRID) [PMID 27634302]; SUPT16H (BioGRID) [PMID 27634302]; SYNE1 (BioGRID) [PMID 24457600]; SYNE2 (BioGRID) [PMID 24457600]; TAF15 (BioGRID) [PMID 24457600]; TAF3 (BioGRID) [PMID 27634302]; TASOR (BioGRID) [PMID 24457600]; TASOR2 (BioGRID) [PMID 27634302]; TBL1Y (BioGRID) [PMID 24457600]; TBL2 (BioGRID) [PMID 24457600]; TBXAS1 (BIND) [PMID 15225548].
SUZ12 interacts with TERF2IP (BioGRID) [PMID 34079125]; TES (BIND) [PMID 15225548]; TFAM (BioGRID) [PMID 24457600]; THOC2 (BioGRID) [PMID 24457600]; THOC6 (BioGRID) [PMID 24457600]; THRAP3 (BioGRID) [PMID 24457600]; TIMM50 (BioGRID) [PMID 24457600]; TIPARP (BioGRID) [PMID 35439318]; TLE1 (IntAct) [PMID 22439931]; TM7SF2 (BioGRID) [PMID 24457600]; TNKS1BP1 (BioGRID) [PMID 27634302]; TNPO2 (IntAct) [PMID 35016035]; TNRC6A (BioGRID) [PMID 27634302]; TOP1 (BioGRID) [PMID 35271311]; TP53 (BioGRID) [PMID 32807901]; TPI1 (BioGRID) [PMID 24457600]; TRA2A (BioGRID) [PMID 24457600]; TRA2B (BioGRID) [PMID 27634302]; TRAF4 (BioGRID) [PMID 24457600]; TRIM21 (BioGRID) [PMID 27634302]; TRIM25 (BioGRID) [PMID 24457600, 29117863]; TRIM28 (BioGRID) [PMID 24457600, 27634302]; TRIM37 (BioGRID) [PMID 25470042]; TRIM4 (BioGRID) [PMID 27634302]; TRIM67 (BioGRID) [PMID 36215168].
SUZ12 interacts with TRIM75 (BioGRID) [PMID 27634302]; TRIP12 (BioGRID) [PMID 27634302]; TRMT1L (BioGRID) [PMID 27634302]; TRRAP (BIND/BioGRID) [PMID 15225548, 27634302]; TSR1 (IntAct) [PMID 35016035]; TTC28 (BioGRID) [PMID 27634302]; TUFM (BioGRID) [PMID 24457600]; U2AF1 (BioGRID) [PMID 24457600]; U2AF1L4 (BioGRID) [PMID 24457600]; U2AF2 (BioGRID) [PMID 24457600]; UBA3 (IntAct) [PMID 35016035]; UBB (BioGRID) [PMID 24457600]; UBE2I (BioGRID) [PMID 18628979]; UBE2N (BioGRID) [PMID 27634302]; UBE2O (BioGRID) [PMID 34921745]; UBTF (BioGRID) [PMID 27634302]; UFD1 (BioGRID) [PMID 24457600]; UHRF1 (BioGRID) [PMID 22330138]; UHRF2 (BioGRID) [PMID 27114453]; UPF1 (BioGRID) [PMID 24457600]; UPF3B (BioGRID) [PMID 27634302]; USP16 (BioGRID) [PMID 27634302]; USP3 (BioGRID) [PMID 31234902]; USP42 (BioGRID) [PMID 27634302]; USP7 (BioGRID) [PMID 20800574, 27634302, 33849069].
SUZ12 interacts with UTP15 (BioGRID) [PMID 24457600]; VAV1 (BioGRID) [PMID 15882624]; VCP (BioGRID) [PMID 24457600]; VGF (BIND/BioGRID) [PMID 15225548, 24457600]; VIRMA (BioGRID) [PMID 29507755]; VRK1 (BioGRID) [PMID 35271311]; WBP4 (BioGRID) [PMID 27634302]; WDHD1 (BioGRID) [PMID 27634302]; WDR18 (BioGRID) [PMID 27634302]; WDR36 (BioGRID) [PMID 27634302]; WDR77 (BioGRID) [PMID 16712789, 22169276]; WNT8A (BioGRID) [PMID 27634302]; WT1 (BioGRID) [PMID 21378168]; XAB2 (BioGRID) [PMID 24457600]; XRCC5 (BioGRID) [PMID 24457600]; YBX1 (BioGRID) [PMID 24457600]; YBX3 (BioGRID) [PMID 24457600]; YTHDC1 (BioGRID) [PMID 27634302]; YY1 (BioGRID) [PMID 24457600]; ZBTB2 (BioGRID) [PMID 33301849]; ZC3H13 (BioGRID) [PMID 24457600]; ZC3H14 (BioGRID) [PMID 27634302]; ZC3H18 (BioGRID) [PMID 27634302]; ZCCHC3 (BioGRID) [PMID 27634302]; ZCWPW2 (BioGRID) [PMID 27634302].
SUZ12 interacts with ZNF146 (BioGRID) [PMID 27634302]; ZNF148 (BioGRID) [PMID 27634302]; ZNF157 (BioGRID) [PMID 27634302]; ZNF207 (BioGRID) [PMID 27634302]; ZNF281 (BioGRID) [PMID 27634302]; ZNF326 (BioGRID) [PMID 24457600]; ZNF330 (BioGRID) [PMID 34079125]; ZNF512B (BioGRID) [PMID 24981860]; ZNF592 (BioGRID) [PMID 27634302]; ZNF593 (BioGRID) [PMID 27634302]; ZNF638 (BioGRID) [PMID 27634302]; ZNF831 (BioGRID) [PMID 27634302]; ZSCAN10 (BioGRID) [PMID 27634302].
SUZ12 is in a complex with AEBP2 (IntAct/CORUM) [PMID 12351676, 14681455, 27121947, 29348366, 33514705, 34680880]; BRD7 (CORUM) [PMID 21447565]; EED (IntAct/CORUM) [PMID 12351676, 12435631, 14681455, 15882624, 22315224, 27121947 and 4 more]; EPOP (IntAct) [PMID 14681455, 33514705, 35800061]; EZH1 (IntAct) [PMID 14681455, 33514705, 34680880, 35800061]; EZH2 (IntAct/CORUM) [PMID 12351676, 12435631, 14681455, 21447565, 22315224, 27121947 and 4 more]; HIC1 (CORUM) [PMID 22315224]; JARID2 (IntAct) [PMID 14681455, 27121947, 29348366, 33514705, 34680880]; LCOR (IntAct) [PMID 14681455, 33514705, 35800061]; MTF2 (IntAct) [PMID 14681455, 33514705, 35800061]; PHF1 (IntAct) [PMID 14681455, 33514705, 35800061]; PHF19 (IntAct/CORUM) [PMID 14681455, 22315224, 33514705, 35800061]; PRMT7 (CORUM) [PMID 21447565]; RBBP4 (IntAct/CORUM) [PMID 12351676, 12435631, 14681455, 27121947, 29348366, 33514705 and 2 more]; RBBP7 (IntAct/CORUM) [PMID 12435631, 14681455, 29348366, 33514705, 34680880, 35800061]; SMARCA2 (CORUM) [PMID 21447565]; SMARCA4 (CORUM) [PMID 21447565].